# KDM4C

Organism: Homo sapiens
Source: miEAA, TransmiR Transcription factors precursor

microRNAs (384):
hsa-mir-548o-2, hsa-mir-3936, hsa-mir-6818, hsa-mir-128-1, hsa-mir-4781, hsa-mir-4673, hsa-mir-3137, hsa-mir-3922, hsa-mir-6079, hsa-mir-638, hsa-mir-4784, hsa-mir-6081, hsa-mir-5692c-2, hsa-mir-140, hsa-mir-6838, hsa-mir-6745, hsa-mir-640, hsa-mir-103a-2, hsa-mir-1843, hsa-mir-500a, hsa-mir-3180-4, hsa-mir-6842, hsa-mir-339, hsa-mir-1225, hsa-mir-3198-1,
hsa-mir-4292, hsa-mir-6874, hsa-mir-4315-1, hsa-mir-4685, hsa-mir-4680, hsa-mir-3134, hsa-mir-6865, hsa-mir-2277, hsa-mir-6778, hsa-mir-3174, hsa-mir-3658, hsa-mir-3180-5, hsa-mir-6753, hsa-mir-4470, hsa-mir-1271, hsa-mir-4785, hsa-mir-6822, hsa-mir-1302-2, hsa-mir-4534, hsa-mir-601, hsa-mir-5696, hsa-mir-663a, hsa-mir-933, hsa-mir-4498, hsa-mir-378a,
hsa-mir-4706, hsa-mir-7-1, hsa-mir-500b, hsa-mir-550a-3, hsa-mir-12119, hsa-mir-4755, hsa-mir-1294, hsa-mir-1539, hsa-mir-7851, hsa-mir-4709, hsa-mir-4786, hsa-mir-3180-3, hsa-mir-32, hsa-mir-188, hsa-mir-4508, hsa-mir-590, hsa-mir-6766, hsa-mir-2278, hsa-mir-4700, hsa-mir-3165, hsa-mir-7976, hsa-mir-3163, hsa-mir-593, hsa-mir-6855, hsa-mir-1288,
hsa-mir-3116-1, hsa-mir-576, hsa-mir-609, hsa-mir-5192, hsa-mir-27b, hsa-let-7i, hsa-mir-3158-1, hsa-mir-31, hsa-mir-4794, hsa-mir-7706, hsa-mir-4479, hsa-mir-5690, hsa-mir-7110, hsa-mir-548v, hsa-mir-643, hsa-mir-8072, hsa-mir-6738, hsa-mir-4467, hsa-mir-10397, hsa-mir-621, hsa-mir-1226, hsa-mir-4655, hsa-mir-6770-3, hsa-mir-320b-2, hsa-mir-3678,
hsa-mir-1302-9, hsa-mir-1229, hsa-mir-6844, hsa-mir-548c, hsa-mir-6508, hsa-mir-2116, hsa-mir-1302-3, hsa-mir-3610, hsa-mir-8075, hsa-mir-101-2, hsa-mir-4733, hsa-mir-6826, hsa-mir-4474, hsa-mir-6514, hsa-mir-4687, hsa-mir-4771-2, hsa-mir-4660, hsa-mir-6806, hsa-mir-4753, hsa-mir-6512, hsa-mir-3605, hsa-mir-340, hsa-mir-4434, hsa-mir-671, hsa-mir-1178,
hsa-mir-4698, hsa-mir-501, hsa-mir-5090, hsa-mir-6511a-1, hsa-mir-7112, hsa-mir-502, hsa-mir-4285, hsa-mir-5687, hsa-mir-12130, hsa-mir-624, hsa-mir-6869, hsa-mir-4522, hsa-mir-4774, hsa-mir-3160-1, hsa-mir-548s, hsa-mir-660, hsa-mir-6812, hsa-mir-544b, hsa-mir-4657, hsa-mir-548d-1, hsa-mir-4744, hsa-mir-6877, hsa-mir-568, hsa-mir-6802, hsa-mir-3180-2,
hsa-mir-6830, hsa-mir-3173, hsa-mir-1537, hsa-mir-3183, hsa-mir-761, hsa-mir-1296, hsa-mir-3609, hsa-mir-3121, hsa-mir-4320, hsa-mir-1231, hsa-mir-18a, hsa-mir-6894, hsa-mir-4729, hsa-mir-6754, hsa-mir-4422, hsa-mir-3138, hsa-mir-7844, hsa-mir-3133, hsa-mir-5582, hsa-mir-5006, hsa-mir-6862-1, hsa-mir-589, hsa-mir-3913-1, hsa-mir-4485, hsa-mir-6762,
hsa-mir-938, hsa-mir-6785, hsa-mir-3684, hsa-mir-4797, hsa-mir-623, hsa-mir-4633, hsa-mir-6864, hsa-mir-548l, hsa-mir-4748, hsa-mir-6511b-1, hsa-mir-103a-1, hsa-mir-591, hsa-mir-532, hsa-mir-3648-2, hsa-mir-583, hsa-mir-3166, hsa-mir-4688, hsa-mir-4728, hsa-mir-1322, hsa-mir-5706, hsa-mir-3155a, hsa-mir-4315-2, hsa-mir-548al, hsa-mir-4448, hsa-mir-4257,
hsa-mir-4775, hsa-mir-4473, hsa-mir-1538, hsa-mir-4721, hsa-mir-6817, hsa-mir-641, hsa-mir-4477b, hsa-mir-4511, hsa-mir-2909, hsa-mir-130b, hsa-mir-558, hsa-mir-28, hsa-mir-6513, hsa-mir-548au, hsa-mir-6075, hsa-mir-3657, hsa-mir-625, hsa-mir-1302-10, hsa-mir-23b, hsa-mir-6836, hsa-mir-3180-1, hsa-mir-5581, hsa-mir-3195, hsa-mir-5003, hsa-mir-12135,
hsa-mir-548j, hsa-mir-6892, hsa-mir-556, hsa-mir-562, hsa-mir-559, hsa-mir-4504, hsa-mir-3150a, hsa-mir-6794, hsa-mir-8064, hsa-mir-6837, hsa-mir-4503, hsa-mir-3973, hsa-mir-6888, hsa-mir-4499, hsa-mir-579, hsa-mir-4442, hsa-mir-378j, hsa-mir-5194, hsa-mir-12133, hsa-mir-301b, hsa-mir-5585, hsa-mir-7703, hsa-mir-5001, hsa-mir-604, hsa-mir-6125,
hsa-mir-4517, hsa-mir-10396a, hsa-mir-6084, hsa-mir-4654, hsa-mir-10395, hsa-mir-6856, hsa-mir-19b-1, hsa-mir-8078, hsa-mir-3161, hsa-mir-3128, hsa-mir-553, hsa-mir-3164, hsa-mir-548aw, hsa-mir-4782, hsa-mir-3126, hsa-mir-4665, hsa-mir-4804, hsa-mir-6876, hsa-mir-3162, hsa-mir-151a, hsa-mir-1276, hsa-mir-12114, hsa-mir-107, hsa-mir-4515, hsa-mir-1285-1,
hsa-mir-6133, hsa-mir-6820, hsa-mir-6505, hsa-mir-3655, hsa-mir-922, hsa-mir-10399, hsa-mir-6861, hsa-mir-3181, hsa-mir-3661, hsa-mir-4639, hsa-mir-6839, hsa-mir-6769a, hsa-mir-627, hsa-mir-1291, hsa-mir-581, hsa-mir-6880, hsa-mir-4295, hsa-mir-6740, hsa-mir-4644, hsa-mir-5047, hsa-mir-12132, hsa-mir-2276, hsa-mir-7150, hsa-mir-8077, hsa-mir-3654,
hsa-mir-658, hsa-mir-3917, hsa-mir-4796, hsa-mir-5188, hsa-mir-4999, hsa-mir-4651, hsa-mir-6736, hsa-mir-4523, hsa-mir-10522, hsa-mir-4326, hsa-mir-555, hsa-mir-647, hsa-mir-3941, hsa-mir-6716, hsa-mir-1825, hsa-mir-6767, hsa-mir-1343, hsa-mir-6132, hsa-mir-548ar, hsa-mir-550a-1, hsa-mir-3146, hsa-mir-548ac, hsa-mir-365a, hsa-mir-4674, hsa-mir-6729,
hsa-mir-4480, hsa-mir-1302-11, hsa-mir-548e, hsa-mir-644a, hsa-mir-597, hsa-mir-4765, hsa-mir-6871, hsa-mir-1289-1, hsa-mir-3611, hsa-mir-548k, hsa-mir-6770-1, hsa-mir-877, hsa-mir-3662, hsa-mir-19a, hsa-mir-20a, hsa-mir-92a-1, hsa-mir-17, hsa-mir-8086, hsa-mir-6793, hsa-mir-4322, hsa-mir-943, hsa-mir-744, hsa-mir-6727, hsa-mir-193b, hsa-mir-6803,
hsa-mir-7856, hsa-mir-628, hsa-mir-6895, hsa-mir-6868, hsa-mir-4795, hsa-mir-6070, hsa-mir-664a, hsa-mir-1914, hsa-mir-10523, hsa-mir-1238, hsa-mir-567, hsa-mir-4677, hsa-mir-3615, hsa-mir-2110, hsa-mir-550a-2, hsa-mir-6854, hsa-mir-24-1, hsa-mir-6804, hsa-mir-4676, hsa-mir-4723, hsa-mir-362, hsa-mir-3115, hsa-mir-1233-2, hsa-mir-1255b-2, hsa-mir-634,
hsa-mir-6825, hsa-mir-146b, hsa-mir-3064, hsa-mir-6862-2, hsa-mir-4777, hsa-mir-580, hsa-mir-3939, hsa-mir-499a, hsa-mir-6859-1
